microRNA set: CENPM
Species: Homo sapiens
Database: miEAA, miRTarBase mature

microRNAs (61):
- hsa-miR-4423-5p
- hsa-miR-6747-3p
- hsa-miR-6501-5p
- hsa-miR-29b-1-5p
- hsa-miR-6836-3p
- hsa-miR-6787-3p
- hsa-miR-660-3p
- hsa-miR-744-3p
- hsa-miR-23b-3p
- hsa-miR-423-3p
- hsa-miR-367-5p
- hsa-miR-216a-5p
- hsa-miR-3614-5p
- hsa-miR-504-3p
- hsa-miR-6727-3p
- hsa-miR-3929
- hsa-miR-3135b
- hsa-miR-106b-5p
- hsa-miR-6891-3p
- hsa-miR-3652
- hsa-miR-6072
- hsa-miR-4478
- hsa-miR-5698
- hsa-miR-940
- hsa-miR-143-5p
- hsa-miR-4722-5p
- hsa-miR-3199
- hsa-miR-4772-3p
- hsa-miR-34b-3p
- hsa-miR-365b-5p
- hsa-miR-6829-3p
- hsa-miR-23c
- hsa-miR-6808-5p
- hsa-miR-6771-5p
- hsa-miR-1267
- hsa-miR-8088
- hsa-miR-365a-5p
- hsa-miR-4430
- hsa-miR-6499-3p
- hsa-miR-6893-5p
- hsa-miR-130a-5p
- hsa-miR-122-5p
- hsa-miR-1304-3p
- hsa-miR-216b-5p
- hsa-miR-150-5p
- hsa-miR-1207-3p
- hsa-miR-6746-5p
- hsa-miR-498-5p
- hsa-miR-4468
- hsa-miR-7160-5p
- hsa-miR-4649-3p
- hsa-miR-8052
- hsa-miR-6791-3p
- hsa-miR-4722-3p
- hsa-miR-6890-3p
- hsa-miR-136-5p
- hsa-miR-23a-3p
- hsa-miR-1827
- hsa-miR-665
- hsa-miR-29b-2-5p
- hsa-miR-6500-3p
